Highly expressed in iPSC skin
Rattus norvegicus, miEAA, Cellular miRNAome Highly expressed mature

microRNAs (9):
- rno-miR-10b-5p
- rno-miR-148a-3p
- rno-miR-92a-3p
- rno-miR-99b-5p
- rno-miR-92b-3p
- rno-miR-10a-5p
- rno-miR-191a-5p
- rno-miR-21-5p
- rno-miR-22-3p
